# acrocapitofemoral dysplasia

Organism: Homo sapiens
Source: Rat Genome Database disease ontology annotations
Evidence codes: EXP inferred from experiment; IAGP association of genotype and phenotype

An osteochondrodysplasia characterized by postnatal-onset disproportionate short stature, relatively large head, narrow thorax, lumbar lordosis, short limbs, and brachydactyly with small broad nails and that has material basis in homozygous mutation in the Indian hedgehog homolog (IHH) gene on chromosome 2q35.

Genes annotated directly (1):
- IHH (Indian hedgehog signaling molecule): EXP from CTD; IAGP from ClinVar; IAGP from OMIM; 2 more

Identifier: DOID:0050604
Synonyms: ACFD
Parent terms: is a brachydactyly; is a autosomal recessive disease; is a osteochondrodysplasia; is a Growth Disorders
